microRNA set: GO0051091 positive regulation of sequence specific dna binding transcription factor activity
Species: Mus musculus
Database: miEAA, miRWalk GO mature

microRNAs (60):
mmu-let-7b-5p, mmu-let-7e, mmu-let-7e-5p, mmu-miR-101a-3p, mmu-mir-10a, mmu-miR-10a-5p, mmu-miR-122-5p, mmu-miR-124-3p, mmu-miR-125b-5p, mmu-mir-132, mmu-miR-132-3p, mmu-miR-133a-3p, mmu-miR-136-5p, mmu-miR-140-5p, mmu-miR-142a-3p, mmu-miR-146a-5p, mmu-miR-149-5p, mmu-miR-15a-5p, mmu-miR-16-5p, mmu-miR-17-5p, mmu-miR-181a-5p, mmu-miR-184-3p, mmu-miR-18a-5p, mmu-miR-196a-5p, mmu-miR-19b-3p,
mmu-miR-1a-3p, mmu-miR-205-5p, mmu-miR-206-3p, mmu-miR-20a-5p, mmu-miR-214-3p, mmu-miR-216a-5p, mmu-miR-217-5p, mmu-miR-21a-5p, mmu-miR-221-3p, mmu-miR-222-3p, mmu-miR-223-3p, mmu-miR-26a-5p, mmu-miR-27a-3p, mmu-miR-2861, mmu-miR-297a-5p, mmu-miR-298-5p, mmu-miR-29b-3p, mmu-miR-301b-3p, mmu-miR-30e-5p, mmu-miR-31-5p, mmu-miR-324-3p, mmu-miR-340-5p, mmu-miR-34b-5p, mmu-miR-351-5p, mmu-miR-375-3p,
mmu-miR-425-5p, mmu-miR-466l-3p, mmu-mir-483, mmu-miR-486a-5p, mmu-miR-494-3p, mmu-miR-503-5p, mmu-miR-696, mmu-miR-709, mmu-miR-758-3p, mmu-miR-9-5p
